Organism: Saccharomyces cerevisiae S288C
Source: Alliance of Genome Resources disease annotations
Evidence codes: IEA electronic annotation

Associated genes (2):
- TSA2 (thioredoxin peroxidase TSA2): implicated via orthology, IEA based on PRDX3 (Hsa), Prx3 (Dme)
- TSA1 (thioredoxin peroxidase TSA1): implicated via orthology, IEA based on PRDX3 (Hsa), Prx3 (Dme)

Disease: autosomal recessive spinocerebellar ataxia 32
An autosomal recessive cerebellar ataxia characterized by onset of gait ataxia in the second or third decade of life that has material basis in homozygous or compound heterozygous mutation in the PRDX3 gene on chromosome 10q26.
Identifier: DOID:0070413
Synonyms: SCAR32
Parent terms: is a autosomal recessive cerebellar ataxia
